Organism: Rattus norvegicus
Source: Gene Ontology annotations
Aspect: biological process
Evidence codes: IBA biological aspect of ancestor; IDA direct assay; IEA electronic annotation; IMP mutant phenotype; ISO sequence orthology; TAS traceable author statement

Genes annotated directly (17):
- Hsd3b2: involved in, IEA; IBA; ISO
- Tspo (translocator protein): involved in, IMP PMID:9405411
- Inhba (inhibin subunit beta A): acts upstream of or within, ISO
- Scarb1 (scavenger receptor class B, member 1): involved in, TAS PMID:10026214; TAS PMID:12016218; TAS PMID:12746305; TAS PMID:9421400
- Hsd3b3: involved in, IEA; IBA
- Cyp11b1 (cytochrome P450, family 11, subfamily b, polypeptide 1): involved in, IDA PMID:16405651
- Srd5a1: involved in, IDA PMID:7482629
- Dapl1 (death associated protein-like 1): acts upstream of or within, ISO
- Cyp11a1 (cytochrome P450, family 11, subfamily a, polypeptide 1): involved in, IMP PMID:17218406
- Cyp17a1 (cytochrome P450, family 17, subfamily a, polypeptide 1): involved in, IMP PMID:2786990
- Fdxr (ferredoxin reductase): involved in, IBA
- Hsd17b3 (hydroxysteroid (17-beta) dehydrogenase 3): involved in, IDA PMID:19818404; IBA; IEA
- Srd5a2: acts upstream of or within, ISO | involved in, IDA PMID:1527072; IDA PMID:7662592
- Hsd3b5: involved in, IDA PMID:16405651; TAS PMID:2249649; IEA; IBA
- Dhrs11 (dehydrogenase/reductase 11): involved in, IEA; ISO
- Star (steroidogenic acute regulatory protein): involved in, IEA; IBA
- Hsd3b1: involved in, IEA; IBA

Genes annotated directly: involved in, ISO (5):
- Akr1c1 (aldo-keto reductase family 1, member C1)
- Cyp21a1 (cytochrome P450, family 21, subfamily a, polypeptide 1)
- Cyp51 (cytochrome P450, family 51)
- Lss (lanosterol synthase)
- Scp2 (sterol carrier protein 2)

Genes annotated directly: involved in, IEA (8):
Cyp11b2l1, Nsdhl, Hsd3b7, Hsd17b12, Hsd17b7, Sdr42e2, Sdr42e1, Hsdl1

Further genes annotated to more specific terms (50):
- AABR07021955.1
- Acat2 (acetyl-CoA acetyltransferase 2)
- Akr1c3 (aldo-keto reductase family 1, member C3)
- Apoa1 (apolipoprotein A1)
- Arv1 (ARV1 fatty acid homeostasis modulator)
- Cacna1h (calcium voltage-gated channel subunit alpha1 H)
- Ces1d (carboxylesterase 1D)
- Cftr (CF transmembrane conductance regulator)
- Ch25h (cholesterol 25-hydroxylase)
- Crh (corticotropin releasing hormone)
- Cyp11b2 (cytochrome P450, family 11, subfamily b, polypeptide 2)
- Cyp11b3 (cytochrome P450, family 11, subfamily b, polypeptide 3)
- Cyp19a1 (cytochrome P450, family 19, subfamily a, polypeptide 1)
- Cyp24a1 (cytochrome P450, family 24, subfamily a, polypeptide 1)
- Cyp27a1 (cytochrome P450, family 27, subfamily a, polypeptide 1)
- Cyp27b1 (cytochrome P450, family 27, subfamily b, polypeptide 1)
- Cyp2r1 (cytochrome P450, family 2, subfamily r, polypeptide 1)
- Cyp3a2 (cytochrome P450, family 3, subfamily a, polypeptide 2)
- Dhcr24 (24-dehydrocholesterol reductase)
- Dhcr7 (7-dehydrocholesterol reductase)
- Ebp (EBP, cholestenol delta-isomerase)
- Fdft1 (farnesyl diphosphate farnesyl transferase 1)
- Fdps (farnesyl diphosphate synthase)
- G6pd (glucose-6-phosphate dehydrogenase)
- Hmgcr (3-hydroxy-3-methylglutaryl-CoA reductase)
- Hmgcs1 (3-hydroxy-3-methylglutaryl-CoA synthase 1)
- Hsd11b1 (hydroxysteroid 11-beta dehydrogenase 1)
- Hsd17b1 (hydroxysteroid (17-beta) dehydrogenase 1)
- Hsd17b2 (hydroxysteroid (17-beta) dehydrogenase 2)
- Hsd17b6 (hydroxysteroid (17-beta) dehydrogenase 6)
- Hsd17b8 (hydroxysteroid (17-beta) dehydrogenase 8)
- Idi1 (isopentenyl-diphosphate delta isomerase 1)
- Insig1 (insulin induced gene 1)
- Insig2 (insulin induced gene 2)
- Lbr (lamin B receptor)
- Lipa (lipase A, lysosomal acid type)
- LOC120102490 (insulin-induced gene 1 protein-like)
- Med1 (mediator complex subunit 1)
- Msmo1 (methylsterol monooxygenase 1)
- Mvd (mevalonate diphosphate decarboxylase)
- Mvk (mevalonate kinase)
- Npc1l1 (NPC1 like intracellular cholesterol transporter 1)
- Pmvk (phosphomevalonate kinase)
- Rdh16 (retinol dehydrogenase 16)
- Rdh8 (retinol dehydrogenase 8)
- Sc5d (sterol-C5-desaturase)
- Spatc1l (spermatogenesis and centriole associated 1-like)
- Sqle (squalene epoxidase)
- Stard3 (StAR-related lipid transfer domain containing 3)
- Tm7sf2 (transmembrane 7 superfamily member 2)

GO term: steroid biosynthetic process
The chemical reactions and pathways resulting in the formation of steroids, compounds with a 1,2,cyclopentanoperhydrophenanthrene nucleus; includes de novo formation and steroid interconversion by modification.
Identifier: GO:0006694
Synonyms: steroid anabolism; steroid biosynthesis; steroid formation; steroid synthesis; steroidogenesis
Parent terms: is a steroid metabolic process; is a lipid biosynthetic process
Child terms with annotated genes: sterol biosynthetic process (34); vitamin D biosynthetic process (5); testosterone biosynthetic process (8); steroid hormone biosynthetic process (32); androst-4-ene-3,17-dione biosynthetic process (1)
